Organism: Gallus gallus
Source: Gene Ontology annotations
Aspect: biological process
Evidence codes: IEA electronic annotation

Genes annotated directly (1):
- ASXL2 (additional sex combs like 2, transcriptional regulator): involved in, IEA

GO term: positive regulation of peroxisome proliferator activated receptor signaling pathway
Any process that activates or increases the frequency, rate or extent of the peroxisome proliferator activated receptor signaling pathway.
Identifier: GO:0035360
Synonyms: positive regulation of peroxisome proliferator activated receptor signalling pathway; positive regulation of peroxisome proliferator-activated receptor signaling pathway; positive regulation of PPAR signaling pathway
Parent terms: is a regulation of peroxisome proliferator activated receptor signaling pathway; is a positive regulation of intracellular signal transduction
Regulates: positively regulates peroxisome proliferator activated receptor signaling pathway
